Mixl1 (Mix paired-like homeobox)
Mus musculus, DoRothEA, low-confidence levels D and E

Confidence scale: A (highest, curated) to E (lowest, predicted from motifs or co-expression)

Confidence E, positive mode of regulation (411):
Hmmr, Slco1a1, Heg1, BC031181, Enpp1, Or2j3, Sycp2l, Dicer1, Pkm, Wipf2, Rab27a, H2bc14, Ranbp9, Napg, Nav1, Zmpste24, Nedd1, Tmem126a, Kif26b, Slc12a8, Or2h1b, Asb12, Sri, Or10x4, Oaz3,
Sox6, Slu7, Vps8, Nrg3, Pitpnb, Or2h2b, Tlk1, Rabgap1l, Oprm1, Kbtbd11, Grip1, Phip, Slc7a13, Foxp2, Mideas, Cyb5a, Chd2, Usp11, 4930579F01Rik, Cdc50b, Ascc1, Gramd2b, Raet1e, Reg3g, Pcdhgc4,
Lrrc4b, Nr1i3, Lrrc23, Gda, Apba2, Ccr8, Hip1r, Bicdl2, Prss3, Vars2, Slco1a4, Raet1d, Gdf9, Vrk3, Stag3, Mid1, Dusp16, Cdsn, Siah3, Crnn, Atg4a, Ces1b, Ccdc80, Zfp473, Thtpa,
Cep112, Il19, Gng8, Cnga3, Iqsec1, Ovol1, Zfp853, Bzw1, Ttll2, Ppp6r3, Zfp1, Frg2f1, Ldah, Gpr176, Eya2, Glb1l3, Msh2, Golm1, Lancl2, Foxred2, Reg3a, Galnt11, Or2h1, Upf1, Yme1l1,
Ndnf, Ccdc62, Mpped2, Ttll12, Cyp3a59, Zg16, Nxn, Cyfip2, Rgs8, 1110065P20Rik, Hspa9, Gstcd, Map3k8, Gpatch2, Tomm40, Tesk2, Pitx1, Atp6ap1l, Dnaaf9, Stil, Vdac2, Chrm5, Hectd1, Krt35, Thyn1,
Krt80, Nid2, Arl16, Prkn, Med8, Or2d36, Slco1a5, Abca9, Cngb3, Plekha5, Gprc5c, Traf2, Stk35, Tcerg1, Tal1, Erc2, Syt14, Cyp3a44, Ddx11, Map1s, Cct8, Map2, Esr1, Dcbld2, Glrx5,
Or7a42, Wdr37, Dpp8, Ces1c, Or2w1b, Zfhx3, Nudcd2, Rbfox2, Mmp20, Rnf31, Fbxo9, Ccpg1, Dhrs9, Or5m9, Ogdh, Zfp64, Kcnt2, Or7a40, 1700001O22Rik, Ntrk2, Ces1d, Glyatl3, Hapln2, Gask1a, Mitf,
Ak6, Tmed5, Cyp3a57, Cyp3a13, Cyp3a16, Tbr1, Acsf3, Eif3h, Or2h2c, Pik3c2a, Ppp1r1b, Sorbs2, Clstn3, Yif1b, Szt2, Ptcd3, Cyp3a41a, Zfp384, Aimp1, Dhrs7, Tra2a, Myom3, Clcn5, Brd3, Cfap91,
Osbpl7, Abi3bp, Gpr137, Zscan26, Stk25, Ube2d3, Or5m9b, Rnf13, Phtf1, Mybpc1, Slc25a26, Tiprl, Bclaf1, Krtap3-3, Exoc5, Cyp3a41b, Esrrg, Slc35a1, Try5, Unc5d, Atg4a-ps, Dedd, Pdzrn3, Med12l, Lix1,
Greb1, Plagl1, Clca1, Ptdss1, Lrch3, Zfp652, Spata17, Atf3, Mrps33, Ankub1, Slc25a19, 1110004F10Rik, Rhcg, Ms4a14, Slc22a1, Cyp3a11, Aldh1a2, Apbb1ip, Vezt, Zranb1, Prss2, Dand5, Sec23ip, Trappc6b, Prss56,
Reg3b, Larp7, Mgst1, Krt71, Kcna1, Ahcyl2, Prtg, Prss1, Rin2, Ces1g, Spn, Nccrp1, Map4k4, Bloc1s5, Atp9b, Tigd2, Meox1, Vma22, Nkain4, Defb14, Prps1, Or11l3, Hgs, Mael, Krt2,
Dexi, Triqk, Gas7, Tacc2, Ces1h, Tyr, Cybc1, Imp4, Rdh13, Nap1l2, Rcor1, Ndufa9, Elp1, Try10, Fam174c, Supt16, Trim42, Prps1l3, Cog6, Aptx, Lrrc58, Usp40, Plxdc2, Muc15, Or2w1,
Stard13, Hcrt, Fbxl7, Rln1, Tex101, Rcan1, Or7a36, Pias4, Calcrl, Taok1, Pcp2, Ell2, Brinp3, Mapk10, Wdr35, Galnt16, Myocd, Tbc1d4, Reg3d, Prdm10, Or8i2, Slc46a3, Klhl20, Rbm46, Dld,
Spata6l, Npas4, Impg2, Daam2, Sall4, Rxylt1, Pepd, Ostf1, Sco1, Reck, Slco1a6, Map1lc3a, Krtap3-2, Dock2, Ror2, Syt10, Thsd7a, Slc18a1, Phf19, Pin4, Pdcd7, Acad8, Calm1, Tnk2, Klhl14,
Frmpd3, Itgad, Pclo, Frmpd2, Or10x1, Pde4c, Ambra1, Crisp2, Pkhd1, Slc24a5, Panx3, 2310057J18Rik, Gfm1, Rwdd2a, Snd1, Cracdl, Noazfp, Apip, Btbd3, Bltp1, Rnf149, Or9q2, Gatad2b, Nmrk1, Ptbp2,
BC035947, Dpp6, Zfp78, Scn1a, Kcnj13, Nit1, Ttll6, H4f16, Grap2, Unc13b, Or7a38, Trpm3, Hlcs, Jhy, Ptpn12, Fyn, Cyp3a25, Dhx57, Vsig8, Abi1, Ccdc180, Synrg, Taf9, Asic1, Catip,
Nfatc4, Pou2f1, Acp2, Mon2, Snx2, Rgmb, D130043K22Rik, Mepe, Try4, Mms19, Or4c10
